Transcription factor: ZNF707 (zinc finger protein 707)
Species: Homo sapiens
Database: ChEA3, Enrichr query co-occurrence library
Content: the 300 genes that most often appear with the factor in gene lists submitted for enrichment analysis

Co-occurring genes (299):
EGR1, NCOA3, HOOK2, GDF15, PDPK1, FANCA, BHLHE40, HHAT, DDIT4, PTP4A3, PXDN, FOS, PLEC, LRIG1, ZC3H3, SACK1H, NR5A1, NCOR2, DNPEP, SOCS3, AGO2, COLEC11, IER3, HELZ2, CDKN1A,
GNPDA1, ITM2C, DDOST, SCRIB, ZNF7, MELTF, SRCAP, VSIG2, MAPK8IP3, TRAF3, MKNK2, NDRG1, TOP1MT, CTDSP2, CELSR1, FASN, SMIM29, ARHGAP39, MAP2K3, DHX8, POLR1G, RARA, TTYH3, ULK1, BBC3,
PKN1, AURKB, JUNB, WSB1, IRF7, ST3GAL1, ADCK5, CHD6, PGF, MYC, TIGD5, MLF2, ABCB1, MRPL41, EFNA1, ID3, MRPS7, PLPPR3, LFNG, KDM4B, EPPK1, SLC33A2, PRKCSH, SERTAD1, SREBF1,
BCL3, CITED2, DUSP12, KIFC2, TP53INP1, CHAC1, VEGFA, COL5A1, MRPS12, DDIT3, RHPN1, MRTFA, ARMC5, PHLDA1, KLF10, PARP10, JUND, THBS1, SESN2, ZBTB16, SLC45A4, ID1, PGAP3, ZNF517, IQSEC1,
GADD45B, ATF3, JUN, MXD4, HYAL1, HOOK1, SLC9A1, GADD45A, H2AX, SLC1A4, GSDMD, MROH1, CPSF1, RAB40C, SLC12A7, ID2, KLF6, COMMD5, PPP1R15A, ARRDC2, EXOSC4, TAF1C, ZBTB7B, BTG2, DDR2,
TINAGL1, PITRM1, RHOB, RREB1, BCL6, ZFP41, RXRA, CBX4, PIDD1, OSER1, DBN1, ZYX, PFKFB3, MAD1L1, SLC27A1, RHOT2, GLI4, NOTCH1, PSMA7, ZFHX3, RECQL4, ATG2A, ZNF623, MFSD12, TRAPPC9,
SLC7A5, FEM1C, NR4A1, HSPB1, ZFP36, AEN, SGK1, MICAL1, TRIB1, CEBPD, PCNX3, ZNF696, EHD1, CCN2, ASNS, ZMIZ2, GAA, SLC26A11, RGS3, EPHA2, GABARAPL1, ZFPM1, CSRNP1, FADS1, TONSL,
ZNF251, FBXL6, MIB2, FZD9, HMOX1, MTSS1, PYCR3, ETS2, SLC22A5, FBRSL1, PIM3, FASTK, TMEM250, KLF4, PCDHB16, H2BC5, DEDD2, ZBTB7A, MIDN, UBALD1, ZNF385A, CLUH, NREP, SPHK2, DUSP6,
PUF60, ZFTRAF1, TCF7L2, ZNF213, NR3C1, POLR1B, DPYSL2, PIP5K1C, EEF1D, TNK2, NEURL1, TUBB6, RNF213, ABCA7, LPAR1, ISG15, CXCL10, CADPS2, ZBTB45, PTK2, LY6E, GRINA, CAPN1, PRNP, CPNE1,
CEBPB, NAPSA, IRS2, SOAT2, BDH1, CLBA1, ZNF446, CFLAR, SYTL1, KDM2B, PRKD2, NFIC, CSTB, PPP1R16A, TMEM184B, TNFRSF12A, LDB2, ZNF668, ZNF324, JARID2, KDM6B, EFNA2, PLXND1, MFGE8, GADD45G,
MAPK15, TSNARE1, ZBTB48, SLC25A21, MCM2, FBRS, BANP, KLF2, SOCS2, ZHX2, GPAA1, LRRC14, POLR2D, SMAD7, TM7SF2, NHSL3, SLC43A2, CD44, EPS8L2, ARID3A, SGK3, AGRN, MAPRE3, LRCH4, ACTB,
BAX, IER2, MED16, FAM193B, ARRDC3, ISG20, GPC1, DHRS3, DTX2, PARP12, PCBP4, EGFR, IRF1, OPLAH, DHX15, ARHGEF18, PLK2, AZIN1, CIRBP, CXCR4, PTPRS, ELL, COQ8A, ZMYND8
